Organism: Rattus norvegicus
Source: Alliance of Genome Resources disease annotations
Evidence codes: IEA electronic annotation

Associated genes (2):
- Cd163 (CD163 molecule): marker via orthology, IEA based on CD163 (Hsa)
- Il3 (interleukin 3): marker via orthology, IEA based on IL3 (Hsa)

Disease: Ebola virus disease
A viral infectious disease that is a hemorrhagic fever, has material basis in Bundibugyo virus (Orthoebolavirus bundibugyoense), Sudan ebolavirus (Orthoebolavirus sudanense), Tai Forest ebolavirus (Orthoebolavirus taiense), or Zaire ebolavirus (Orthoebolavirus zairense), which are transmitted by contact with the body fluids of an infected animal or person, transmitted by contaminated fomites, or transmitted by infected medical equipment. The infection has symptom fever, has symptom headache, has symptom joint pain, has symptom muscle aches, has symptom sore throat, has symptom weakness, has symptom diarrhea, has symptom vomiting, has symptom stomach pain, has symptom rash, has symptom red eyes, has symptom hiccups, and has symptom internal and external bleeding.
Identifier: DOID:4325
Synonyms: Ebola; Ebola disease; Ebola hemorrhagic fever; Ebola Infection; Ebola virus infection
Parent terms: is a Filoviridae Infections; is a Viral Hemorrhagic Fevers
